Relations of Homo sapiens ASIC1 in MSigDB transcription factor motif sets, through Pathway Commons

ASIC1 has its expression controlled by AHR; ALX1; CUX1; ESRRA; FOXJ1; FOXM1; MAZ; MYB; NF1; NKX2-1; NR1H3; NRF1; PAX2; PAX4; SP1; SPZ1; SREBF1; TCF3; TRAF4; VSX1; ZBTB14; ZBTB18.